Organism: Homo sapiens
Source: miEAA, miRBase Seed family mature

microRNAs (1):
hsa-miR-6890-3p

microRNA set: CACUGCC
